Organism: Schizosaccharomyces pombe
Source: Gene Ontology annotations
Aspect: molecular function
Evidence codes: IBA biological aspect of ancestor

Genes annotated directly (1):
- alg2 (mannosyltransferase complex subunit Alg2): enables, IBA

Further genes annotated to more specific terms (1):
- alg3 (dolichol-P-Man-dependent alpha(1-3) mannosyltransferase Alg3)

GO term: alpha-1,3-mannosyltransferase activity
Catalysis of the transfer of a mannose residue to an oligosaccharide, forming an alpha-(1->3) linkage.
Identifier: GO:0000033
Parent terms: is a mannosyltransferase activity
Child terms with annotated genes: GDP-Man:Man(1)GlcNAc(2)-PP-Dol alpha-1,3-mannosyltransferase activity (1); dol-P-Man:Man(5)GlcNAc(2)-PP-Dol alpha-1,3-mannosyltransferase activity (1)
